MAP kinase kinase kinase activity
Candida tropicalis MYA-3404, Gene Ontology annotations

Catalysis of the phosphorylation and activation of a MAP kinase kinase; each MAP kinase kinase can be phosphorylated by any of several MAP kinase kinase kinases.

Identifier: GO:0004709
Synonyms: MAPK/ERK kinase kinase activity; MEKK activity
Parent terms: is a protein serine/threonine kinase activity
Aspect: molecular function
Evidence codes: IEA electronic annotation

Genes annotated directly (1):
- STE11 (mitogen-activated protein kinase kinase kinase): enables, IEA
